Phenotype: increased duration of protein-protein interaction
Species: Schizosaccharomyces pombe
Database: PomBase single-locus phenotype annotations
Description: A molecular function phenotype in which the binding of one protein to another occurs for a longer time than normal. The relevant proteins may include the one encoded by the mutated gene, or may both be encoded by different genes.
Identifier: FYPO:0007385
Synonyms: increased duration of protein binding
Parent terms: is a abnormal protein-protein interaction

Genes whose perturbation gives this phenotype (4):
- apc15 (anaphase-promoting complex platform subcomplex scaffold subunit Apc15): apc15delta (deletion, Co-immunoprecipitation experiment) PMID:28366743
- cut12 (protein Cut12): cut12-T75A,T78A (amino_acid_mutation, Not assayed or wild type, Co-immunoprecipitation experiment) PMID:23333317
- fin1 (NIMA-like serine/threonine protein kinase Fin1): fin1-as3 (amino_acid_mutation, Not assayed or wild type, Co-immunoprecipitation experiment) PMID:23333317; fin1-3A (amino_acid_mutation, Not assayed or wild type, Co-immunoprecipitation experiment) PMID:23333317
- mad3 (mitotic spindle checkpoint protein Mad3): mad3(1-281) (partial_amino_acid_deletion, Not assayed or wild type, Co-immunoprecipitation experiment) PMID:28366743
